GO term: positive regulation of cilium assembly
Species: Xenopus tropicalis
Database: Gene Ontology annotations
Description: Any process that activates or increases the frequency, rate or extent of the formation of a cilium.
Identifier: GO:0045724
Synonyms: up regulation of cilium assembly; up-regulation of cilium assembly; upregulation of cilium assembly
Parent terms: is a positive regulation of plasma membrane bounded cell projection assembly; is a regulation of cilium assembly; is a positive regulation of organelle assembly
Regulates: positively regulates cilium assembly
Aspect: biological process
Evidence codes: IBA biological aspect of ancestor; ISS sequence or structural similarity

Genes annotated directly (4):
- rabl3 (RAB, member of RAS oncogene family-like 3): acts upstream of or within, ISS
- entr1 (endosome associated trafficking regulator 1): acts upstream of or within, ISS | involved in, IBA
- ppp1r35 (protein phosphatase 1 regulatory subunit 35): involved in, IBA
- tapt1 (transmembrane anterior posterior transformation 1): involved in, IBA
